Organism: Sus scrofa
Source: Gene Ontology annotations
Aspect: molecular function
Evidence codes: IBA biological aspect of ancestor; IEA electronic annotation

Genes annotated directly (1):
- CASD1 (CAS1 domain containing 1): enables, IEA; IBA

GO term: N-acetylneuraminate 9-O-acetyltransferase activity
Catalysis of the reaction: CMP-N-acetyl-beta-neuraminate + acetyl-CoA = CMP-N-acetyl-9-O-acetyl-beta-neuraminate + CoA.
Identifier: GO:0047186
Synonyms: N-acetylneuraminate 7-O(or 9-O)-acetyltransferase activity
Parent terms: is a O-acetyltransferase activity
